omega-hydroxyceramide transacylase activity
Bos taurus, Gene Ontology annotations

Catalysis of the reaction: an N-(omega-hydroxy-ultra-long chain fatty acyl)-sphingoid base + a (9Z,12Z)-octadecadienoyl-containing triacyl-sn-glycerol = an N-[omega-(9Z,12Z-octadecadienoyloxy)-O-ultra-long chain fatty acyl]-sphingoid base + a diacylglycerol.

Identifier: GO:0106341
Parent terms: is a acyltransferase activity, transferring groups other than amino-acyl groups
Aspect: molecular function
Evidence codes: IEA electronic annotation

Genes annotated directly (1):
- PNPLA1 (patatin like phospholipase domain containing 1): enables, IEA
